homologous recombination
Schizosaccharomyces pombe, Gene Ontology annotations

A DNA recombination process that results in the exchange of an equal amount of genetic material between highly homologous DNA molecules.

Identifier: GO:0035825
Synonyms: interchromosomal DNA recombination; interstrand DNA recombination
Parent terms: is a DNA recombination
Child terms with annotated genes: gene conversion (17); reciprocal homologous recombination (46)
Aspect: biological process
Evidence codes: EXP inferred from experiment; IEA electronic annotation

Genes annotated directly (2):
- top3 (DNA topoisomerase III): involved in, EXP PMID:15340008; IEA
- fml1 (ATP-dependent 3' to 5' DNA helicase): involved in, IEA

Further genes annotated to more specific terms (55):
- eme1 (Holliday junction resolvase subunit Eme1)
- cdc2 (cyclin-dependent protein kinase Cdk1/Cdc2)
- rdl1 (RAD51D-like protein 1)
- meu32 (protein meu32)
- rec25 (meiotic recombination protein Rec25)
- rad55 (DNA recombination mediator, RecA family ATPase Rad55/Rhp55)
- pxd1 (protein Pdx1)
- msh2 (DNA mismatch repair protein)
- atf1 (Atf-CREB family transcription factor Atf1)
- dmc1 (RecA family recombinase DMC1)
- rlp1 (RecA family ATPase Rlp1)
- sfr1 (DNA recombination mediator Sfr1)
- mhf1 (protein mhf1)
- rad16 (DNA repair endonuclease XPF)
- mde2 (protein Mde2)
- meu13 (TBPIP family protein)
- hop1 (synaptonemal complex-associated protein hop1)
- fbh1 (DNA helicase I, ubiquitin ligase F-box adaptor Fbh1)
- rec27 (meiotic recombination protein Rec27)
- swi5 (protein Swi5)
- swi10 (DNA repair endonuclease non-catalytic (ERCC1) subunit Swi10)
- top2 (DNA topoisomerase II)
- mek1 (meiosis-specific serine/threonine protein kinase)
- mre11 (Mre11 nuclease)
- sap1 (switch-activating protein Sap1)
- rad52 (DNA recombination mediator Rad52 (previously Rad22))
- rec24 (meiotic recombination protein Rec24)
- mhf2 (FANCM-MHF complex subunit Mhf2)
- rec6 (meiotic recombination protein Rec6)
- swi3 (replication fork protection complex subunit Swi3)
- rec12 (DNA topoisomerase type II (DSB-forming) Rec12/Spo11)
- mug20 (protein mug20)
- tel1 (ATM checkpoint kinase)
- ctp1 (CtIP family endonuclease)
- crs1 (cyclin Crs1)
- rad51 (RecA family recombinase RAD51)
- msh3 (DNA mismatch repair protein)
- rad54 (DNA repair protein)
- rec7 (meiotic recombination protein Rec7)
- swi1 (replication fork protection complex subunit Swi1)
- mcp7 (protein Mcp7)
- rad57 (DNA recombination mediator, RecA family ATPase Rad57/Rhp57)
- rec10 (meiotic recombination protein Rec10)
- rem1 (meiosis specific cyclin Rem1)
- dbl2 (DNA recombination protein Dbl2)
- pli1 (SUMO E3 ligase Pli1)
- swi2 (DNA recombination mediator Swi2)
- rdh54 (ATP-dependent DNA translocase Rdh54)
- rec15 (meiotic recombination protein Rec15)
- pol1 (DNA-directed DNA polymerase alpha catalytic subunit POL1)
- pcr1 (DNA-binding transcription factor Pcr1)
- skp1 (SCF ubiquitin ligase complex subunit Skp1)
- rad50 (DNA repair protein Rad50)
- mus81 (Holliday junction resolvase subunit Mus81)
- swi6 (heterochromatin (HP1) family chromodomain protein Swi6)
